# 46,XY sex reversal 11

Organism: Homo sapiens
Source: GenCC gene-disease validity submissions

Genes (1):
- DHX37 (DEAH-box helicase 37): strong (autosomal dominant, Ambry Genetics); strong (autosomal dominant, PanelApp Australia) PMID:31287541 PMID:31337883

Identifier: MONDO:8000015
